# ovarian cyst fluid

Organism: Homo sapiens
Source: Harmonizome dataset TISSUES Text-mining Tissue Protein Expression Evidence Scores
Set type: tissue
Association: protein-tissue associations from automated text-mining of biomedical literature
Measurement: association by text-mining

Ovarian cysts are small fluid-filled sacs that develop in a woman's ovaries. (BRENDA Tissue and Enzyme Source Ontology, BTO_0005123)

Genes (37):
SAA4 ASTL PRSS1 LGALS7 CBARP TNFSF8 MUC5B TFPI2 GALP SPINK1 SERPINA5 PAEP MUC6 HLA-DMA S100A8 HSD11B1 GSTP1 APOA2 APOC3 OAT IGFBP2 MMP8 AFP S100A9 CSH1
GLB1 CSH2 PZP COL1A2 CST3 CTSS XIAP CXCL1 CCNB1 MMP13 ZHX2 CTSB
